# regulation of autophagosome size

Organism: Gallus gallus
Source: Gene Ontology annotations
Aspect: biological process
Evidence codes: IBA biological aspect of ancestor; IEA electronic annotation; ISS sequence or structural similarity

Any process that modulates the size of the autophagosome.

Genes annotated directly (2):
- ATP13A2 (ATPase 13A2): involved in, IBA; IEA
- DNAJC16 (DnaJ heat shock protein family (Hsp40) member C16): involved in, IEA; ISS

Identifier: GO:0016243
Synonyms: regulation of autophagic vacuole size
Parent terms: is a regulation of cellular component size; is a autophagosome organization
